# actin filament capping (GO:0051693)

Organism: Mus musculus
Source: miEAA, GO Annotations indirect mature

microRNAs (5):
mmu-miR-124-3p, mmu-miR-30e-5p, mmu-miR-181a-5p, mmu-miR-19b-3p, mmu-miR-9-5p
